# cytosol (part 4 of 4)

Organism: Homo sapiens
Source: Gene Ontology annotations
Aspect: cellular component
Evidence codes: EXP inferred from experiment; HDA high-throughput direct assay; IBA biological aspect of ancestor; IC inferred by curator; IDA direct assay; IEA electronic annotation; IGI genetic interaction; IMP mutant phenotype; IPI physical interaction; ISS sequence or structural similarity; NAS non-traceable author statement; TAS traceable author statement

The part of the cytoplasm that does not contain organelles but which does contain other particulate matter, such as protein complexes.

Genes annotated directly: located in, TAS, continued:
PDE4C, PDE5A, PDE7B, PDE8A, PDE8B, PDLIM7, PDS5A, PDS5B, PEBP1, PECR, PELI1, PELI2, PELI3, PELO, PER2, PEX11B, PEX12, PEX13, PEX14, PEX16, PEX2, PEX26, PFAS, PFN1, PGGT1B,
PGM3, PGP, PGR, PHAX, PHKA1, PHKA2, PHKB, PHKG1, PHLDA1, PHLPP1, PHOSPHO1, PHYH, PI3, PI4K2A, PI4KA, PI4KB, PICALM, PIK3C2G, PIK3C3, PIK3CA, PIK3R3, PIK3R4, PIK3R6, PIP4K2B, PIPOX,
PITPNM2, PITPNM3, PKLR, PKMYT1, PKN1, PKN2, PKN3, PLA2G2F, PLA2G6, PLAAT2, PLAAT4, PLBD1, PLCB1, PLCB2, PLCB4, PLCZ1, PLEC, PLEK, PLEKHG5, PLEKHG6, PLK1, PLK2, PLK4, PMF1, PNO1,
PNPLA4, PNPLA5, PNRC2, POLDIP3, POLR1D, POLR2E, POLR2F, POLR2H, POLR2K, POLR2L, POLR3C, POLR3D, POLR3E, POLR3F, POLR3G, POLR3GL, POLR3H, POLR3K, POTEKP, PPA1, PPAT, PPCDC, PPCS, PPFIA2, PPFIA3,
PPFIA4, PPIB, PPIG, PPIH, PPL, PPP1R12B, PPP1R14A, PPP1R15A, PPP1R1B, PRAG1, PRC1, PRKAB1, PRKAB2, PRKCQ, PRKG1, PRKG2, PRNP, PRPS1, PRR5, PSIP1, PSMG3, PSMG4, PTPN1, PTPN18, PTPN22,
PTPN3, PTPN4, PTPN6, PTS, PUDP, PUS3, PXMP2, PXMP4, PYCR2, QDPR, RAB10, RAB11A, RAB11B, RAB11FIP3, RAB12, RAB18, RAB1B, RAB21, RAB27A, RAB2A, RAB31, RAB32, RAB35, RAB38, RAB39A,
RAB3GAP1, RAB3IL1, RAB8A, RAB9A, RAB9B, RABEPK, RABGGTB, RAC3, RACGAP1, RANBP2, RAP1A, RAPGEF1, RASA2, RASA3, RASAL2, RASAL3, RASGEF1A, RASGRF2, RB1, RBBP6, RBCK1, RCAN3, RCC2, RCE1, REL,
RENBP, RGCC, RGL1, RGL2, RGL3, RHOD, RHOG, RHOU, RHPN1, RHPN2, RICTOR, RIMS1, RINT1, RIPK1, RLIM, RMND5A, RNF123, RNF128, RNF135, RNF144B, RNF19A, RNF19B, RNF217, RNF41, RNPS1,
ROCK1, RPL11, RPL12, RPL13A, RPL15, RPL18A, RPL22, RPL23A, RPL26, RPL30, RPL31, RPL32, RPL35, RPL35A, RPL37, RPL37A, RPL39, RPL41, RPL7A, RPLP2, RPS10, RPS11, RPS13, RPS15, RPS15A,
RPS17, RPS2, RPS4X, RPS4Y1, RPS6KA2, RPS6KB1, RPS9, RPTN, RRAD, RRAGA, RRAGB, RSU1, RTKN, RXRA, SACK1B, SAG, SAMTOR, SARM1, SBF1, SBF2, SCFD1, SCLT1, SCP2, SDCCAG8, SDS,
SDSL, SEC13, SEC16B, SEC23IP, SEC61B, SEC61G, SEH1L, SENP8, SEPTIN4, SEPTIN7, SERP1, SERPINB1, SESN1, SESN2, SFI1, SFPQ, SGIP1, SGK1, SGK2, SGK3, SGO1, SGO2, SH2B2, SH2B3, SH2D1A,
SH2D1B, SH2D2A, SH3PXD2A, SHANK1, SHANK2, SHANK3, SHC2, SHC3, SHH, SIGMAR1, SIKE1, SIPA1, SKA1, SKA2, SKIC2, SLC25A17, SLC27A2, SLK, SMAD6, SMC2, SMC3, SMG1, SMG5, SMG8, SMG9,
SMURF1, SNAP25, SNCAIP, SNCB, SOCS1, SOCS2, SOCS5, SORBS3, SPATA2, SPC24, SPDL1, SPOP, SPRR1A, SPRR1B, SPRR2A, SPRR2B, SPRR2D, SPRR2E, SPRR2F, SPRR2G, SPRR3, SPSB3, SPTA1, SPTAN1, SPTB,
SPTBN4, SPTBN5, SREBF1, SREBF2, SRGAP1, SRGAP3, SRR, SRRM1, SSNA1, STAG1, STAG2, STAM, STAM2, STAMBPL1, STAP2, STARD13, STARD3, STARD3NL, STARD5, STAT5B, STIP1, STK10, STK3, STMN2, STRN,
STX1A, STX1B, STX4, STX5, SULT1A1, SULT1A2, SULT1A3, SULT1A4, SULT1C2, SUMO1, SWAP70, SYDE2, SYNGAP1, SYNJ1, SYNJ2, SYTL2, TAGAP, TAGLN2, TAL1, TARBP2, TARS1, TAX1BP1, TAX1BP3, TCAP, TCHH,
TCTN1, TESK1, TFAM, TFAP2C, TFG, TGFBR2, TGFBR3, TH, THG1L, TIFA, TIRAP, TJP1, TJP2, TK1, TMEM216, TMF1, TMOD1, TNFAIP1, TNFAIP3, TNFSF13, TNIP3, TNKS2, TNNC1, TNNC2, TNNI1,
TNNI2, TNNI3, TNNT1, TNNT2, TNNT3, TNS3, TOR1A, TP53I3, TP73, TPH2, TPM1, TPM2, TPM3, TPM4, TPMT, TPX2, TRADD, TRAF3, TRAK1, TRAK2, TRAPPC1, TRAPPC10, TRAPPC11, TRAPPC12, TRAPPC13,
TRAPPC2, TRAPPC4, TRAPPC5, TRAPPC6A, TRAPPC6B, TRAPPC8, TRAPPC9, TRIB1, TRIB3, TRIM21, TRIM22, TRIM24, TRIM27, TRIM31, TRIM32, TRIM34, TRIM38, TRIM62, TRIM69, TRIP10, TRIP12, TRMT112, TSC22D3, TSN, TSNAX,
TSPOAP1, TSR1, TSR3, TSTD1, TTC8, TTLL10, TTLL11, TTLL13, TTLL3, TTLL4, TTLL6, TTLL7, TTLL8, TTN, TTPA, TUBA4A, TUBB, TUBB4A, TUBB4B, TUBG1, TUBG2, TUBGCP2, TUBGCP3, TUBGCP4, TUBGCP5,
TUBGCP6, TULP4, TXLNA, TXNIP, TYSND1, UBA3, UBA52, UBB, UBC, UBD, UBE2A, UBE2D2, UBE2D3, UBE2E1, UBE2E3, UBE2G1, UBE2H, UBE2I, UBE2J2, UBE2K, UBE2L3, UBE2L6, UBE2Q2, UBE2R2, UBE2S,
UBR2, UBXN11, UBXN7, UCK1, UCK2, UCKL1, UGDH, UGP2, UMPS, UNC119B, UPF3A, USP20, USP33, UTRN, VAMP1, VAMP2, VAPA, VASP, VCL, VPS26A, VPS33B, WAPL, WASF1, WASF2, WDR48,
WIPF1, WIPF2, WIPF3, WIPI1, WSB1, WSB2, WWP2, XAF1, XRCC5, XRCC6, YWHAH, ZBTB16, ZCRB1, ZDHHC8, ZFAND6, ZMYM2, ZNRF2, ZWILCH

Genes annotated directly: is active in, IBA | located in, IDA (90):
- AFAP1L2 (actin filament associated protein 1 like 2)
- ARMC6 (armadillo repeat containing 6)
- BTF3 (basic transcription factor 3)
- C10orf90 (chromosome 10 open reading frame 90)
- CALB2 (calbindin 2)
- CDK19 (cyclin dependent kinase 19)
- CMIP (c-Maf inducing protein)
- CSE1L (chromosome segregation 1 like)
- CSTB (cystatin B)
- CTIF (cap binding complex dependent translation initiation factor)
- CYTIP (cytohesin 1 interacting protein)
- DEDD (death effector domain containing)
- DENND2D (DENN domain containing 2D)
- DNPEP (aspartyl aminopeptidase)
- DUSP10 (dual specificity phosphatase 10)
- EIF2D (eukaryotic translation initiation factor 2D)
- ELP1 (elongator acetyltransferase complex subunit 1)
- ELP5 (elongator acetyltransferase complex subunit 5)
- ERRFI1 (ERBB receptor feedback inhibitor 1)
- ESD (esterase D)
- GCN1 (GCN1 activator of EIF2AK4)
- GIGYF2 (GRB10 interacting GYF protein 2)
- GPRASP1 (G protein-coupled receptor associated sorting protein 1)
- GPRASP3 (G protein-coupled receptor associated sorting protein family member 3)
- HDAC10 (histone deacetylase 10)
- HID1 (HID1 domain containing)
- ILRUN (inflammation and lipid regulator with UBA-like and NBR1-like domains)
- IPO11 (importin 11)
- IPO7 (importin 7)
- IPO9 (importin 9)
- ITPRID2 (ITPR interacting domain containing 2)
- LGALS9 (galectin 9)
- LRCH3 (leucine rich repeats and calponin homology domain containing 3)
- LSG1 (large 60S subunit nuclear export GTPase 1)
- MAP3K2 (mitogen-activated protein kinase kinase kinase 2)
- MAP3K20 (mitogen-activated protein kinase kinase kinase 20)
- MCTS1 (MCTS1 re-initiation and release factor)
- MIF4GD (MIF4G domain containing)
- MLLT11 (MLLT11 transcription factor 7 cofactor)
- MNDA (myeloid cell nuclear differentiation antigen)
- NEK4 (NIMA related kinase 4)
- NLRC3 (NLR family CARD domain containing 3)
- NUBP2 (NUBP iron-sulfur cluster assembly factor 2, cytosolic)
- OXSR1 (oxidative stress responsive kinase 1)
- PABPC4 (poly(A) binding protein cytoplasmic 4)
- PASK (PAS domain containing serine/threonine kinase)
- PDAP1 (PDGFA associated protein 1)
- PGGHG (protein-glucosylgalactosylhydroxylysine glucosidase)
- PIR (pirin)
- PNPT1 (polyribonucleotide nucleotidyltransferase 1)
- POR (cytochrome p450 oxidoreductase)
- PPID (peptidylprolyl isomerase D)
- PPP2R5E (protein phosphatase 2 regulatory subunit B'epsilon)
- PPP4R4 (protein phosphatase 4 regulatory subunit 4)
- PPP6R2 (protein phosphatase 6 regulatory subunit 2)
- PREP (prolyl endopeptidase)
- PRRC2C (proline rich coiled-coil 2C)
- PTPRR (protein tyrosine phosphatase receptor type R)
- PUM2 (pumilio RNA binding family member 2)
- RABL6 (RAB, member RAS oncogene family like 6)
- RBM24 (RNA binding motif protein 24)
- RBMS1 (RNA binding motif single stranded interacting protein 1)
- RPAP2 (RNA polymerase II associated protein 2)
- SACK1D (scaffolding CK1 anchoring protein D)
- SCGN (secretagogin, EF-hand calcium binding protein)
- SEC14L1 (SEC14 like lipid binding 1)
- SEC14L2 (SEC14 like lipid binding 2)
- SH3GL1 (SH3 domain containing GRB2 like 1, endophilin A2)
- SPAG1 (sperm associated antigen 1)
- SPATS2 (spermatogenesis associated serine rich 2)
- SPATS2L (spermatogenesis associated serine rich 2 like)
- STRIP1 (striatin interacting protein 1)
- TACC2 (transforming acidic coiled-coil containing protein 2)
- TBC1D4 (TBC1 domain family member 4)
- TDRP (testis development related protein)
- TELO2 (telomere maintenance 2)
- TESPA1 (thymocyte expressed, positive selection associated 1)
- TKTL1 (transketolase like 1)
- TOMM34 (translocase of outer mitochondrial membrane 34)
- TPT1 (tumor protein, translationally-controlled 1)
- TRIM11 (tripartite motif containing 11)
- TXNL1 (thioredoxin like 1)
- TXNRD3 (thioredoxin reductase 3)
- UBA5 (ubiquitin like modifier activating enzyme 5)
- UBQLN1 (ubiquilin 1)
- URI1 (URI1 prefoldin like chaperone)
- USP24 (ubiquitin specific peptidase 24)
- USP48 (ubiquitin specific peptidase 48)
- ZC3HAV1 (zinc finger CCCH-type containing, antiviral 1)
- ZNF622 (zinc finger protein 622)

Genes annotated directly: is active in, IEA | located in, TAS; IEA (12):
- NMRK2 (nicotinamide riboside kinase 2)
- GBE1 (1,4-alpha-glucan branching enzyme 1)
- SMS (spermine synthase)
- FN3K (fructosamine 3 kinase)
- NADSYN1 (NAD synthetase 1)
- FUOM (fucose mutarotase)
- RPIA (ribose 5-phosphate isomerase A)
- NANS (N-acetylneuraminate synthase)
- IDO1 (indoleamine 2,3-dioxygenase 1)
- RIMKLA (ribosomal modification protein rimK like family member A)
- SEPHS2 (selenophosphate synthetase 2)
- RIMKLB (ribosomal modification protein rimK like family member B)

Genes annotated directly: is active in, IBA | located in, TAS (108):
- OSBPL9 (oxysterol binding protein like 9)
- AP2M1 (adaptor related protein complex 2 subunit mu 1)
- AMD1 (adenosylmethionine decarboxylase 1)
- GPD1L (glycerol-3-phosphate dehydrogenase 1 like)
- EEF1B2 (eukaryotic translation elongation factor 1 beta 2)
- RIOK2 (RIO kinase 2)
- DENND1A (DENN domain containing 1A)
- FBP1 (fructose-bisphosphatase 1)
- IFIT2 (interferon induced protein with tetratricopeptide repeats 2)
- RIN2 (Ras and Rab interactor 2)
- PFKFB1 (6-phosphofructo-2-kinase/fructose-2,6-biphosphatase 1)
- GAPDHS (glyceraldehyde-3-phosphate dehydrogenase, spermatogenic)
- ARHGAP35 (Rho GTPase activating protein 35)
- ALDOA (aldolase, fructose-bisphosphate A)
- PFKFB3 (6-phosphofructo-2-kinase/fructose-2,6-biphosphatase 3)
- GALE (UDP-galactose-4-epimerase)
- NGLY1 (N-glycanase 1)
- MEFV (MEFV innate immunity regulator, pyrin)
- PRKAR1B (protein kinase cAMP-dependent type I regulatory subunit beta)
- CSNK2A1 (casein kinase 2 alpha 1)
- USP17L2 (ubiquitin specific peptidase 17 like family member 2)
- PPP2CB (protein phosphatase 2 catalytic subunit beta)
- ARAF (A-Raf proto-oncogene, serine/threonine kinase)
- RIDA (reactive intermediate imine deaminase A)
- CSTA (cystatin A)
- LOC344967 (acyl-CoA thioesterase 7 pseudogene)
- PLIN3 (perilipin 3)
- PPEF1 (protein phosphatase with EF-hand domain 1)
- BPGM (bisphosphoglycerate mutase)
- ADH6 (alcohol dehydrogenase 6 (class V))
- PNMT (phenylethanolamine N-methyltransferase)
- PRKACG (protein kinase cAMP-activated catalytic subunit gamma)
- HK3 (hexokinase 3)
- PSMB8 (proteasome 20S subunit beta 8)
- RPEL1 (ribulose-5-phosphate-3-epimerase like 1)
- GALK1 (galactokinase 1)
- USP13 (ubiquitin specific peptidase 13)
- JAK3 (Janus kinase 3)
- SH3GL2 (SH3 domain containing GRB2 like 2, endophilin A1)
- OSBPL8 (oxysterol binding protein like 8)
- PPP2R2A (protein phosphatase 2 regulatory subunit Balpha)
- AK1 (adenylate kinase 1)
- NUDT15 (nudix hydrolase 15)
- BTBD6 (BTB domain containing 6)
- KDM8 (lysine demethylase 8 (putative))
- SRP54 (signal recognition particle 54)
- MAP3K3 (mitogen-activated protein kinase kinase kinase 3)
- PAICS (phosphoribosylaminoimidazole carboxylase and phosphoribosylaminoimidazolesuccinocarboxamide synthase)
- RIN1 (Ras and Rab interactor 1)
- USP34 (ubiquitin specific peptidase 34)
- IPO8 (importin 8)
- FABP6 (fatty acid binding protein 6)
- PSMB11 (proteasome subunit beta 11)
- METAP1 (methionyl aminopeptidase 1)
- MTR (5-methyltetrahydrofolate-homocysteine methyltransferase)
- DUSP9 (dual specificity phosphatase 9)
- TYMP (thymidine phosphorylase)
- NOS3 (nitric oxide synthase 3)
- BOLA2 (bolA family member 2)
- CERT1 (ceramide transporter 1)
- ZFP36L1 (ZFP36 like 1 zinc finger CCCH-type)
- RBKS (ribokinase)
- EEF1D (eukaryotic translation elongation factor 1 delta)
- OSBPL10 (oxysterol binding protein like 10)
- IRS1 (insulin receptor substrate 1)
- ACY3 (aminoacylase 3)
- CASP5 (caspase 5)
- ASL (argininosuccinate lyase)
- ADH5 (alcohol dehydrogenase 5 (class III), chi polypeptide)
- DPYSL4 (dihydropyrimidinase like 4)
- FABP9 (fatty acid binding protein 9)
- UBE2M (ubiquitin conjugating enzyme E2 M)
- CRABP1 (cellular retinoic acid binding protein 1)
- TKFC (triokinase and FMN cyclase)
- OSBPL1A (oxysterol binding protein like 1A)
- MOV10 (Mov10 RNA helicase)
- PPP2R5C (protein phosphatase 2 regulatory subunit B'gamma)
- GSS (glutathione synthetase)
- FABP12 (fatty acid binding protein 12)
- PYGM (glycogen phosphorylase, muscle associated)
- RPE (ribulose-5-phosphate-3-epimerase)
- PFKFB2 (6-phosphofructo-2-kinase/fructose-2,6-biphosphatase 2)
- AKR1E2 (aldo-keto reductase family 1 member E2)
- FABP4 (fatty acid binding protein 4)
- JAK1 (Janus kinase 1)
- UBE2F (ubiquitin conjugating enzyme E2 F (putative))
- SHPK (sedoheptulokinase)
- PRDX1 (peroxiredoxin 1)
- BHMT2 (betaine--homocysteine S-methyltransferase 2)
- ALDOC (aldolase, fructose-bisphosphate C)
- MAT2A (methionine adenosyltransferase 2A)
- CSNK2A2 (casein kinase 2 alpha 2)
- PFKFB4 (6-phosphofructo-2-kinase/fructose-2,6-biphosphatase 4)
- USP5 (ubiquitin specific peptidase 5)
- PSMB10 (proteasome 20S subunit beta 10)
- RIN3 (Ras and Rab interactor 3)
- TYMS (thymidylate synthetase)
- OAS2 (2'-5'-oligoadenylate synthetase 2)
- FABP2 (fatty acid binding protein 2)
- ADH4 (alcohol dehydrogenase 4 (class II), pi polypeptide)
- NOS1 (nitric oxide synthase 1)
- PANK4 (pantothenate kinase 4 (inactive))
- TYK2 (tyrosine kinase 2)
- IFIT5 (interferon induced protein with tetratricopeptide repeats 5)
- PPP2R5B (protein phosphatase 2 regulatory subunit B'beta)
- PSMG2 (proteasome assembly chaperone 2)
- DPYSL5 (dihydropyrimidinase like 5)
- XYLB (xylulokinase)

Genes annotated directly: located in, IDA; IEA (52):
USH1C, NAP1L2, WASHC5, FMR1, TBC1D2, PYDC2, RAPGEF4, RPS27L, DDI2, ZNF500, USH1G, EIF4ENIF1, RAB41, MORC2, DPP3, HPS6, NR4A1, TXK, DDX1, ZKSCAN7, CHPF, TREX1, PDGFC, GSDMA, ZNF34,
AAGAB, EFR3A, CAPRIN1, RAB24, C19orf12, RASSF10, TBCC, RILPL2, HSFY1, HERC4, ZFYVE9, CRYAB, NLRP2, FOCAD, EFR3B, NFATC4, CIPC, KLHL14, HPS5, WDFY3, HSFX1, STAC3, NDRG4, TBC1D2B, FGF13,
ZFYVE16, REST

Genes annotated directly: located in, ISS; IEA (40):
- SMYD2 (SET and MYND domain containing 2)
- CAPN3 (calpain 3)
- AIFM1 (apoptosis inducing factor mitochondria associated 1)
- HDGFL3 (HDGF like 3)
- AGBL4 (AGBL carboxypeptidase 4)
- TXLNG (taxilin gamma)
- AGTPBP1 (ATP/GTP binding carboxypeptidase 1)
- PHACTR1 (phosphatase and actin regulator 1)
- PDLIM5 (PDZ and LIM domain 5)
- DDX21 (DExD-box helicase 21)
- C11orf65 (chromosome 11 open reading frame 65)
- EHD2 (EH domain containing 2)
- OLAH (oleoyl-ACP hydrolase)
- ZBED3 (zinc finger BED-type containing 3)
- STMN3 (stathmin 3)
- GBA2 (glucosylceramidase beta 2)
- TBATA (thymus, brain and testes associated)
- GIPC1 (GIPC PDZ domain containing family member 1)
- DEPDC5 (DEP domain containing 5, GATOR1 subcomplex subunit)
- REPIN1 (replication initiator 1)
- PITPNB (phosphatidylinositol transfer protein beta)
- KCNIP3 (potassium voltage-gated channel interacting protein 3)
- DNAJC5 (DnaJ heat shock protein family (Hsp40) member C5)
- GTPBP1 (GTP binding protein 1)
- SYT6 (synaptotagmin 6)
- AGBL5 (AGBL carboxypeptidase 5)
- AGBL2 (AGBL carboxypeptidase 2)
- DCT (dopachrome tautomerase)
- ZSWIM8 (zinc finger SWIM-type containing 8)
- EML1 (EMAP like 1)
- HPCA (hippocalcin)
- MGLL (monoglyceride lipase)
- DMPK (DM1 protein kinase)
- CARHSP1 (calcium regulated heat stable protein 1)
- PSME4 (proteasome activator subunit 4)
- LEP (leptin)
- MAP3K12 (mitogen-activated protein kinase kinase kinase 12)
- MYLK3 (myosin light chain kinase 3)
- STX17 (syntaxin 17)
- RASGRF1 (Ras protein specific guanine nucleotide releasing factor 1)

Genes annotated directly: is active in, IBA | located in, IDA; TAS (99):
- BRAF (B-Raf proto-oncogene, serine/threonine kinase)
- PSMB9 (proteasome 20S subunit beta 9)
- FABP7 (fatty acid binding protein 7)
- DUSP6 (dual specificity phosphatase 6)
- GDI2 (GDP dissociation inhibitor 2)
- GDI1 (GDP dissociation inhibitor 1)
- SND1 (staphylococcal nuclease and tudor domain containing 1)
- CARS1 (cysteinyl-tRNA synthetase 1)
- PSMG1 (proteasome assembly chaperone 1)
- PMM1 (phosphomannomutase 1)
- PPP2R5D (protein phosphatase 2 regulatory subunit B'delta)
- UBQLN2 (ubiquilin 2)
- PRKAR2A (protein kinase cAMP-dependent type II regulatory subunit alpha)
- PRDX2 (peroxiredoxin 2)
- ABCE1 (ATP binding cassette subfamily E member 1)
- ZC3H15 (zinc finger CCCH-type containing 15)
- DOCK6 (dedicator of cytokinesis 6)
- ARHGDIG (Rho GDP dissociation inhibitor gamma)
- CRABP2 (cellular retinoic acid binding protein 2)
- GNMT (glycine N-methyltransferase)
- ADH1C (alcohol dehydrogenase 1C (class I), gamma polypeptide)
- CRMP1 (collapsin response mediator protein 1)
- RANGAP1 (Ran GTPase activating protein 1)
- FABP5 (fatty acid binding protein 5)
- ADH1A (alcohol dehydrogenase 1A (class I), alpha polypeptide)
- AIM2 (absent in melanoma 2)
- NMT2 (N-myristoyltransferase 2)
- MADD (MAP kinase activating death domain)
- STON2 (stonin 2)
- RAD23B (RAD23 nucleotide excision repair protein B)
- BTBD1 (BTB domain containing 1)
- NRBP1 (nuclear receptor binding protein 1)
- MTAP (methylthioadenosine phosphorylase)
- TRIM68 (tripartite motif containing 68)
- PGM1 (phosphoglucomutase 1)
- IGF2BP3 (insulin like growth factor 2 mRNA binding protein 3)
- RPS18 (ribosomal protein S18)
- PRKACB (protein kinase cAMP-activated catalytic subunit beta)
- USP18 (ubiquitin specific peptidase 18)
- HAUS1 (HAUS augmin like complex subunit 1)
- AARS1 (alanyl-tRNA synthetase 1)
- PGLS (6-phosphogluconolactonase)
- VARS1 (valyl-tRNA synthetase 1)
- HSP90AB1 (heat shock protein 90 alpha family class B member 1)
- PPP6R3 (protein phosphatase 6 regulatory subunit 3)
- G3BP2 (G3BP stress granule assembly factor 2)
- ADH1B (alcohol dehydrogenase 1B (class I), beta polypeptide)
- PRKD3 (protein kinase D3)
- TIGAR (TP53 induced glycolysis regulatory phosphatase)
- INPP5D (inositol polyphosphate-5-phosphatase D)
- PPP6R1 (protein phosphatase 6 regulatory subunit 1)
- ANAPC16 (anaphase promoting complex subunit 16)
- IFIT1 (interferon induced protein with tetratricopeptide repeats 1)
- OASL (2'-5'-oligoadenylate synthetase like)
- ALMS1 (ALMS1 centrosome and basal body associated protein)
- FBP2 (fructose-bisphosphatase 2)
- TPP2 (tripeptidyl peptidase 2)
- GIT1 (GIT ArfGAP 1)
- PSMD9 (proteasome 26S subunit, non-ATPase 9)
- CASP14 (caspase 14)
- GSTA3 (glutathione S-transferase alpha 3)
- USP10 (ubiquitin specific peptidase 10)
- BAG1 (BAG cochaperone 1)
- IFIT3 (interferon induced protein with tetratricopeptide repeats 3)
- TXN (thioredoxin)
- ITPA (inosine triphosphatase)
- PRKD2 (protein kinase D2)
- PUM1 (pumilio RNA binding family member 1)
- EIF3A (eukaryotic translation initiation factor 3 subunit A)
- ARHGDIA (Rho GDP dissociation inhibitor alpha)
- PRKAR2B (protein kinase cAMP-dependent type II regulatory subunit beta)
- AKR1C3 (aldo-keto reductase family 1 member C3)
- SAV1 (salvador family WW domain containing protein 1)
- LTA4H (leukotriene A4 hydrolase)
- USP25 (ubiquitin specific peptidase 25)
- LTV1 (LTV1 ribosome biogenesis factor)
- TRIM4 (tripartite motif containing 4)
- PCBD1 (pterin-4 alpha-carbinolamine dehydratase 1)
- AHCY (adenosylhomocysteinase)
- RABGEF1 (RAB guanine nucleotide exchange factor 1)
- PTEN (phosphatase and tensin homolog)
- PPP2R5A (protein phosphatase 2 regulatory subunit B'alpha)
- ADH7 (alcohol dehydrogenase 7 (class IV), mu or sigma polypeptide)
- GSTA2 (glutathione S-transferase alpha 2)
- FMNL3 (formin like 3)
- GSTA1 (glutathione S-transferase alpha 1)
- YOD1 (YOD1 deubiquitinase)
- ZWINT (ZW10 interacting kinetochore protein)
- VCPKMT (valosin containing protein lysine methyltransferase)
- ARHGAP5 (Rho GTPase activating protein 5)
- IGF2BP2 (insulin like growth factor 2 mRNA binding protein 2)
- GSR (glutathione-disulfide reductase)
- NEK6 (NIMA related kinase 6)
- ADSL (adenylosuccinate lyase)
- LARP1 (La ribonucleoprotein 1, translational regulator)
- ACOT11 (acyl-CoA thioesterase 11)
- OAS3 (2'-5'-oligoadenylate synthetase 3)
- EEF2 (eukaryotic translation elongation factor 2)
- CTU2 (cytosolic thiouridylase subunit 2)

Genes annotated directly: located in, IDA; TAS; IEA (72):
GSTM3 RASA1 EIF2B3 ACSBG2 GSTM2 MYO10 YES1 PRKAA1 CKB KAZN AK7 RPL34 DDIT4 PIP5K1C GSDME FYN CDKN1B GSPT2 MAPK9 HCK STAT3 PARP9 CCNB1 PCMT1 RPL18
RPL36 DDHD2 NDRG1 MTMR7 HERC6 RPS26 NCK1 CDK1 MAF1 PTK6 KRT20 PFKP OBSCN TRIM8 UBA1 CSK EIF2S1 KRT18 STXBP1 PIP5K1A KRT7 MTMR3 RPL21 PYCARD GRAP2
CDC37 RAB1A TRIO PDE11A SRP68 NFATC2 RB1CC1 EIF2B5 IL37 RPS29 RASGRP1 RPS21 ARHGAP45 DHX36 SDCBP NFKB1 NR3C1 NUDT1 RPS23 MATK FSCN1 ITK

Genes annotated directly: is active in, IBA | located in, TAS; IEA (25):
PLA2G4D, HK1, NT5C1B, PLA2G4E, TRAPPC3, DENND1C, ETF1, ARRB1, GOT1, FMNL2, BHMT, ALDH9A1, RHOC, MAP3K1, PYGL, ATIC, ARG1, TXNRD1, CALB1, AKR7L, DVL2, AKR1C4, IREB2, PLA2G4F, RIOK3

Genes annotated directly: is active in, IBA | located in, IEA (19):
LPIN2, OSTM1, PLIN2, MAP1A, PDCD5, BCL2L15, AKR1C2, GLRX3, PLIN5, UBE3A, SKAP1, UBXN2B, IFTAP, UBXN2A, KSR2, AHCYL1, TRIM6, SYNC, OMP

Genes annotated directly: is active in, IBA | located in, TAS; ISS; IEA (9):
FBXL21P, MID1IP1, FMNL1, RNF115, AS3MT, FBXL3, OPLAH, DPYSL3, THRSP

Genes annotated directly: is active in, IBA | located in, IDA; TAS; IEA (25):
AKR1B10, AKR7A2, APBB1IP, ARHGEF9, ASPA, ATG13, BEX3, CHML, DENND1B, GCK, GPX1, GSTP1, HK2, INPPL1, IRS2, LYPLA1, MAP1B, NFKBIA, NMT1, NNMT, PNP, PPP5C, RBP1, SPATA13, STARD10

Genes annotated directly: is active in, IEA | located in, TAS (27):
BLOC1S6, CTH, DHPS, DPH1, DPH2, DPH5, GMDS, GMPPB, GPT, GYS1, HMOX1, IDI1, ITSN1, MAPK11, NAMPT, PHGDH, PNPO, PPP1R3C, PRKAA2, PTP4A2, QPRT, RABGGTA, RFK, THTPA, TPI1,
TUBA1A, UPB1

Genes annotated directly: is active in, IBA; IEA | located in, TAS (18):
- ADA (adenosine deaminase)
- GDA (guanine deaminase)
- GPD1 (glycerol-3-phosphate dehydrogenase 1)
- GPI (glucose-6-phosphate isomerase)
- JAK2 (Janus kinase 2)
- MAT1A (methionine adenosyltransferase 1A)
- MPI (mannose phosphate isomerase)
- MTHFR (methylenetetrahydrofolate reductase)
- PGAM2 (phosphoglycerate mutase 2)
- PGD (phosphogluconate dehydrogenase)
- PRKACA (protein kinase cAMP-activated catalytic subunit alpha)
- PRKAR1A (protein kinase cAMP-dependent type I regulatory subunit alpha)
- PTGES3 (prostaglandin E synthase 3)
- RBP2 (retinol binding protein 2)
- SORD (sorbitol dehydrogenase)
- SRM (spermidine synthase)
- TKT (transketolase)
- UPP1 (uridine phosphorylase 1)

Genes annotated directly: located in, TAS; ISS; IEA (21):
ATG16L2, ATP6V1B2, ATP6V1G1, BCO1, CNBP, CYTH1, DNAJC3, FARP1, FBXO2, GSDMD, GUK1, JUP, MCL1, MKLN1, N4BP1, PITPNA, PML, PRKCG, PRKCH, RBX1, SRGAP2

Genes annotated directly: located in, IDA; ISS; IEA (7):
ABHD5, FKBP6, ICA1, MARCHF7, RGS2, RILPL1, SPG11

Genes annotated directly: is active in, IBA | located in, IDA; TAS; ISS; IEA (7):
ACOT12, FKBP4, HDAC6, PIN1, PPM1A, PPM1B, RPS3A

Genes annotated directly: is active in, IBA | located in, IDA; IEA (10):
- CDK14 (cyclin dependent kinase 14)
- PRDX4 (peroxiredoxin 4)
- LYPLAL1 (lysophospholipase like 1)
- PRRC2A (proline rich coiled-coil 2A)
- PLEKHA5 (pleckstrin homology domain containing A5)
- PANK2 (pantothenate kinase 2)
- AHSA1 (activator of HSP90 ATPase activity 1)
- LIPE (lipase E, hormone sensitive type)
- AP5S1 (adaptor related protein complex 5 subunit sigma 1)
- UACA (uveal autoantigen with coiled-coil domains and ankyrin repeats)

Genes annotated directly: located in, ISS (12):
- KCNAB2 (potassium voltage-gated channel subfamily A regulatory beta subunit 2)
- DAXX (death domain associated protein)
- PPT1 (palmitoyl-protein thioesterase 1)
- CARM1 (coactivator associated arginine methyltransferase 1)
- SERF2 (small EDRK-rich factor 2)
- PPARG (peroxisome proliferator activated receptor gamma)
- AASS (aminoadipate-semialdehyde synthase)
- KCNA1 (potassium voltage-gated channel subfamily A member 1)
- KCNIP4 (potassium voltage-gated channel interacting protein 4)
- PLAAT1 (phospholipase A and acyltransferase 1)
- MFN2 (mitofusin 2)
- MTPN (myotrophin)

Genes annotated directly: is active in, IEA | located in, IDA; TAS (9):
AGL, APRT, ENO3, GGPS1, HMGCS1, LDHB, LDHC, NT5C, PTPN11

Genes annotated directly: is active in, IBA; IEA | located in, IDA; TAS (6):
AKR1B1, DPH3, ASNS, HSD17B1, FABP1, HPRT1

Genes annotated directly: is active in, IEA (13):
ALDH1B1, C2CD4C, DCXR, DIS3L2, DRC1, EEFSEC, FCHSD1, HCCS, MCRIP2, PABPN1, PRPS2, SECISBP2, SST

Genes annotated directly: located in, TAS; ISS (5):
- ATP6V1E1 (ATPase H+ transporting V1 subunit E1)
- RAB14 (RAB14, member RAS oncogene family)
- KLC1 (kinesin light chain 1)
- FBXW11 (F-box and WD repeat domain containing 11)
- RAB7A (RAB7A, member RAS oncogene family)

Genes annotated directly: located in, IDA; TAS; ISS; IEA (7):
ACACA AKT1S1 ATP6V1A DENND4C NLRC4 PLAAT3 STK11

Genes annotated directly: located in, IDA; TAS; ISS (4):
ME1, RAC1, KLC2, CTU1

Genes annotated directly: is active in, IBA | located in, ISS; IEA (4):
BTBD3 ECHDC1 NTAQ1 PIK3AP1

Shown not to apply (2):
- GLUD2 (glutamate dehydrogenase 2): located in, IDA PMID:18688271
- VAMP1 : located in, IDA PMID:11391393

Complexes and other annotated entities (46):
- HSALNT0243356: is active in, IDA PMID:24744378
- DOP1A-MON2, golgi-endosome traffic complex: located in, IEA
- Amyloid-beta protein 42 oligomeric complex: located in, IDA PMID:20032460
- Exosome complex, DIS3 variant: located in, IDA PMID:20531386
- Calcineurin-Calmodulin-AKAP5 complex, beta-R1 variant: located in, NAS PMID:22343722
- Importin complex, Snurportin variant: located in, NAS PMID:9670026
- UBC13-UEV1A ubiquitin-conjugating enzyme E2 complex: located in, IDA PMID:16129784
- Calcineurin-Calmodulin complex, alpha-R1 variant: located in, NAS PMID:28126489
- Importin complex, KPNA4 variant: located in, NAS PMID:20818336
- Calcineurin-Calmodulin-AKAP5 complex, alpha-R1 variant: located in, NAS PMID:22343722
- Exon junction subcomplex MAGOH-Y14: located in, NAS PMID:21289489
- 19S-20S-PA28-alphabeta hybrid proteasome complex: located in, NAS PMID:12032076
- Interleukin-26 complex: located in, NAS PMID:30809226
- Calcineurin-Calmodulin-AKAP5 complex, beta-R2 variant: located in, NAS PMID:22343722
- Fatty acid synthase complex: located in, IDA PMID:37308485
- Calcineurin-Calmodulin-AKAP5 complex, alpha-R2 variant: located in, NAS PMID:22343722
- ATOH7 (atonal bHLH transcription factor 7): is active in, IDA PMID:24744378
- Triffosome complex: located in, NAS PMID:36865541
- Ribonucleoside-diphosphate reductase RR1 complex, RRM2 variant: located in, IDA PMID:18997010
- Importin complex, KPNA7 variant: located in, NAS PMID:20818336
- Exon junction subcomplex MAGOHB-Y14: located in, NAS PMID:21289489
- CRD-mediated mRNA stability complex: located in, IDA PMID:19029303
- Calcineurin-Calmodulin complex, beta-R1 variant: located in, NAS PMID:28126489
- Anamorsin-NDOR1 complex: located in, IPI PMID:27519415
- Calcineurin-Calmodulin-AKAP5 complex, gamma-R2 variant: located in, NAS PMID:22343722
- Ribonucleoside-diphosphate reductase RR1 complex, RRM2B variant: located in, IDA PMID:18997010
- BAT3 complex: located in, NAS PMID:25535373
- Calcineurin-Calmodulin complex, gamma-R2 variant: located in, NAS PMID:28126489
- Cytoplasmic exosome complex, DIS3L variant: located in, IDA PMID:20531386
- Importin complex, KPNA6 variant: located in, NAS PMID:20818336
- Calcineurin-Calmodulin complex, alpha-R2 variant: located in, NAS PMID:28126489
- SepSecS-tRNASec complex: located in, IPI PMID:36929010
- mCRD-poly(A)-bridging complex: located in, IDA PMID:11051545
- Importin complex, KPNA1 variant: located in, NAS PMID:7892216
- GARP tethering complex: located in, IEA
- Cytoplasmic exosome complex, DIS3L-EXOSC10 variant: located in, IDA PMID:20531386
- Calcineurin-Calmodulin complex, beta-R2 variant: located in, NAS PMID:28126489
- 19S-20S-PA28-gamma hybrid proteasome complex: located in, NAS PMID:12032076
- ATP9A-DOP1B-MON2, golgi transporter complex: located in, IEA
- Calcineurin-Calmodulin-AKAP5 complex, gamma-R1 variant: located in, NAS PMID:22343722
- SNX1-SNX5 sorting nexin complex: located in, IEA
- Calcineurin-Calmodulin complex, gamma-R1 variant: located in, NAS PMID:28126489
- Myddosome core complex: located in, NAS PMID:36865541
- Importin complex, KPNA3 variant: located in, NAS PMID:20818336
- Importin complex, KPNA2 variant: located in, NAS PMID:7627554
- Importin complex, KPNA5 variant: located in, NAS PMID:20818336

Further genes annotated to more specific terms (56):
SYT1, FBXO45, HBZ, RPLP0P6, NCLN, KIF5C, PIAS1, PNKD, SENP1, RAB5IF, ENO4, NLRP9, SENP7, PIAS3, SUMO3, NDUFAB1, ERC1, CCDC47, RPL39L, HBQ1, ZCCHC17, NOMO1, LYRM4, TRIM40, APOD,
RPL7L1, TIFAB, RPS26P11, DHX33, NOMO3, RPL10L, NOMO2, NAIP, FUS, SGTB, RPSA2, RPS10P5, ANKS1B, HBM, DHX29, RPL26L1, AHSP, RPS4Y2, WDR83OS, GNAQ, RPL3L, ARL6IP5, TMEM147, SENP5, CCT8L2,
LAS1L, RPL37AP8, TMCO1, CCT8L1P, RPL36AL, RPL39P5

Identifier: GO:0005829
Parent terms: is a cellular anatomical structure; part of cytoplasm
Child terms with annotated genes: phosphopyruvate hydratase complex (4); chaperonin-containing T-complex (11); hemoglobin complex (11); 6-phosphofructokinase complex (3); ribonucleoside-diphosphate reductase complex (3); guanylate cyclase complex, soluble (3); IkappaB kinase complex (8); cytosolic ribosome (122); cytosolic proteasome complex (5); TSC1-TSC2 complex (3); cytosolic aryl hydrocarbon receptor complex (1); apoptosome (3); 6-phosphofructo-2-kinase/fructose-2,6-biphosphatase complex (3); canonical inflammasome complex (17); ER membrane insertion complex (14); Las1 complex (1); ripoptosome (6); presynaptic cytosol (26); postsynaptic cytosol (27); mCRD-mediated mRNA stability complex (5); non-canonical inflammasome complex (1); sulfurtransferase complex (7); GLI-SUFU complex (3)
